# thickened long bone epiphysis

Organism: Mus musculus
Source: Mouse Genome Informatics, Mammalian Phenotype annotations of single-gene genotypes

wider than normal rounded end of a long bone

Genes whose perturbation gives this phenotype (5):
- Cyp27b1 (cytochrome P450, family 27, subfamily b, polypeptide 1): Cyp27b1<tm1Dgo>/Cyp27b1<tm1Dgo> PMID:11416220
- smc (spondylo-metaphyseal chondrodysplasia): smc/smc
- Fgf23 (fibroblast growth factor 23): Fgf23<tm1Blan>/Fgf23<tm1Blan> PMID:15579309
- Acp5 (acid phosphatase 5, tartrate resistant): Acp5<tm1Ahdm>/Acp5<tm1Ahdm> PMID:8898228
- Slc39a13 (solute carrier family 39 (metal ion transporter), member 13): Slc39a13<tm1Thir>/Slc39a13<tm1Thir> PMID:18985159

Identifier: MP:0000132
Synonyms: thick epiphysis
Parent terms: is a abnormal long bone epiphysis morphology
